# Calmidazolium

Organism: Homo sapiens
Source: Probes & Drugs

Targets (25):
- APAF1 (apoptotic peptidase activating factor 1): biochemical pActivity 4.9
- ATP2A1 (ATPase sarcoplasmic/endoplasmic reticulum Ca2+ transporting 1): biochemical pActivity 6.3
- BCL2A1 (BCL2 related protein A1): biochemical pActivity 5.21
- BLM (BLM RecQ like helicase): biochemical pActivity 4.57
- FFP: biochemical pActivity 4.85
- FTL (ferritin light chain): biochemical pActivity 5.05
- GLA (galactosidase alpha): biochemical pActivity 4.75
- GMNN (geminin DNA replication inhibitor): biochemical pActivity 4.95
- HSP90AA1 (heat shock protein 90 alpha family class A member 1): biochemical pActivity 5.15
- IAP: biochemical pActivity 4.84
- KMT2A (lysine methyltransferase 2A): biochemical pActivity 5.12
- LMNA (lamin A/C): biochemical pActivity 4.88
- LUXR: biochemical pActivity 5.16
- MAPK1 (mitogen-activated protein kinase 1): biochemical pActivity 4.6
- MAPT (microtubule associated protein tau): biochemical pActivity 5.0
- MEN1 (menin 1): biochemical pActivity 5.12
- MTOR (mechanistic target of rapamycin kinase): cellular pActivity 4.7
- NFO: biochemical pActivity 4.5
- NPSR1 (neuropeptide S receptor 1): biochemical pActivity 4.9
- PF3D7_1443900: biochemical pActivity 5.26
- PMP22 (peripheral myelin protein 22): biochemical pActivity 4.42
- RECQL (RecQ like helicase): biochemical pActivity 4.8
- RORC (RAR related orphan receptor C): biochemical pActivity 5.22
- UBE2N (ubiquitin conjugating enzyme E2 N): biochemical pActivity 5.11
- USP2 (ubiquitin specific peptidase 2): biochemical pActivity 4.79
